# increased igg2a level

Organism: Mus musculus (genes given as human orthologs)
Source: Harmonizome dataset MPO Gene-Phenotype Associations
Set type: phenotype
Association: gene-phenotype associations from phenotyping studies of knockout mice
Measurement: association by various assays depending on phenotype

greater than normal immunoglobulin class G2a level (Mammalian Phenotype Ontology, MP_0008500)

Genes (63):
ASH1L AVPR1A B3GNT5 BANK1 BTLA CCR1 CCR7 CD22 CD28 CD69 CH25H CYLD DLK1 FAS FASLG FCGR2B FLG FYN HSD17B11 IGHG1 IGHM IKZF3 IL10 IL13 IL13RA2
IL17F IL2 IL2RA IL4 IL4R IL6 IL6ST INPP5D JAK1 LAX1 LCK MAP3K8 MAVS NFATC1 NFKB2 NIPAL3 NOS2 PDCD1LG2 PKN1 PSTPIP2 PTPN22 PTPRC REL RO60 SH2D1A
SIAE STAT6 TANK TCIRG1 TIMD4 TLR8 TNFRSF21 TNFRSF9 TNFSF10 TNIP1 TYROBP UNC93B1 ZC3H12A

Link: http://www.informatics.jax.org/searches/Phat.cgi?id=MP:0008500
